Organism: Homo sapiens
Source: DIANA-TarBase v9 (part 2 of 3)

Targets supported by HITS-CLIP, continued:
BTAF1, CNR1, ANXA3, KRT19, DTNA, MAP2K4, UNC79, CARHSP1, CST3, GDAP2, STX12, ZDHHC15, CAPN1, GLI2, DENND1A, JADE1, PCDHB11, CLSTN1, PPTC7, EPHA2, GGCX, TOMM70, ATF6B, NAT10, HIP1,
CLMP, TUG1, GPD1, TM2D2, CPM, LSS, EIF4EBP2, CLDN5, ALDH3B2, FBXO30, SLC15A3, LAMP2, MRPL3, ACBD6, KANK2, FOCAD, ACVR1, RPS28, SNAP47, CERT1, SYDE2, PDE4B, DPAGT1, TBC1D20, ATP5MC3,
ENSG00000258529, CDAN1, TAGLN2, B4GALT3, NDNF, AGFG1, CTDP1, PDLIM5, ACO1, TF, SALL4, UTRN, XKR4, CALM1, PAPSS2, HSPE1-MOB4, TMX2-CTNND1, MBD5, UBE2G1, ARHGEF6, SLC9A9, FADD, TMEM135, DMAP1, PYGO1,
ENDOG, SLF1, APPBP2, RNFT2, ENSG00000250264, NPEPL1, ALKBH6, CHM, ISCU, TRIM23, UBE2V1, IGF2R, CNEP1R1, TSEN34, WDR17, LRPPRC, HAS2, KHNYN, RELT, TFDP1, PRKD3, TLE4, FBXW5, SUSD4, ARL5A,
FGF2, ENSG00000255508, PCYT2, ARL2, ELOVL4, LZTS3, ABCC4, MAP3K11, NECTIN3, C6orf62, NBEAL2, STARD3, RHBG, FAT3, SH3GL3, RPAP2, USP9Y, NOX4, MKKS, SLC1A4, MEF2C, KATNB1, ADAM23, GOLT1B, ADGRL2,
USP33, SND1, PAQR7, ENSG00000256646, TMEM184B, ASTN1, DCBLD1, MOCOS, DOLK, ATAD2B, GPRC5B, G2E3, WASL, PCDHGA2, MAGED1, DGKI, MSH2, SH3RF3, ASF1A, TBC1D25, PIP5KL1, CLGN, SESN3, DQX1, IL17RC,
METAP1, TMEM184C, GFOD1, ZNF521, RAPGEFL1, COBLL1, METTL16, SUCO, CCSER1, LHFPL6, EPHB2, PHF3, NOS1AP, MTA1, CSTF1, ADD3, ARVCF, CRTC2, DMXL1, CUL4A, MOAP1, ATP5PB, EEIG1, SLC39A9, SCAND1,
VPS45, ITGA2, EFL1, IER3, DDX17, RNF40, ABHD17B, SEZ6L, CSE1L, IGFBP3, ENOPH1, NOVA1, NMD3, SCN2B, NDUFA8, MYCL, KLHL3, BAZ2B, PLPP1, DHX57, APMAP, NDUFAF3, GRIN1, LYPLA1, RAF1,
PPP2R2D, TPRG1L, PLP1, ENSG00000258677, NMT2, TENM1, PEAR1, SFMBT2, DYNLT2B, H2AC17, MED12L, KLC4, KDM4D, GTF3C5, TYK2, MBTD1, CELF5, CNDP2, MYO10, ADCY2, SRBD1, ZNF704, EPB41, ZFAND5, ANK2,
VPS13D, NCOR1, INPP5D, MFAP1, UPF1, TAF1C, RSRP1, UBXN7, ADNP, KDM4A, PRC1, FAM135B, PALLD, CNTN3, SSBP2, CAMTA2, EEF1A1, PINK1, DCAF17, CDK13, DNAJB2, NCAM2, MON2, RUSC2, WDR77,
SPRY3, C8orf44-SGK3, SLC16A10, RP2, H3C4, OIT3, B4GAT1, FZD3, RPLP1, DMXL2, ENSG00000283761, CUX2, MECOM, CARTPT, KIAA0319L, ATP6V1A, NPFFR2, RWDD3, FARP1, ENSG00000289720, ZMYM5, AAK1, EPHX1, CNN3, P4HTM,
DNAAF9, ADAM22, LSM8, DENND4C, ADAMTS2, IMPA1, FOLH1, ZNF791, RPL17-C18orf32, CDC25A, ENSG00000288699, HMGCLL1, SIK1, TSPAN1, ACP2, GP2, DCHS1, BOD1L1, CNDP1, PTPDC1, FOXO3B, PGAM1, IKBKB, OGFRL1, CAT,
ARHGAP8, TRAPPC11, HLA-DQB2, TSPAN33, CADPS2, SUGT1, LMF2, RTN4RL1, SKA2, DDX42, TAGLN3, CD274, USP3, PCDHA12, FBN2, HSBP1L1, ENSG00000286185, RAP1GAP, CHTOP, RIMKLA, CMKLR1, GLP2R, SRP19, RNF114, CRIPT,
ZNF770, ARPC1A, SERPINB8, PCDHGA4, DTX2, NMNAT2, NDUFA6, NAA50, SPARCL1, RTCB, MAP3K5, COG7, ZFP82, SHC3, TTK, SLIT2, MAN2C1, APLNR, TFB2M, PDK1, MYZAP, RSU1, ENSG00000285245, SLC41A1, ELN,
RALGAPB, ENSG00000256206, ABCB7, KIF21B, SLC41A3, TTL, FNDC5, SNW1, PCNX1, RAB21, DCX, CAVIN3, SPSB1, ACSF3, PPID, MAN2B1, ZNF275, PRDM8, ATP6V1B2, GPR135, ANK1, HIGD1A, GPR107, HPS6, ATP5F1A,
DSCAML1, ABCA9, DGKZ, LRRC1, TNFRSF11A, PCDHA5, ISY1-RAB43, MRPS18C, KCTD11, PCDHAC2, GARS1, RELCH, CSNK2B, MISO1, LPCAT1, ASB1, FGFR3, ABCB8, MSX1, TLR5, GIMAP5, MAGED2, YJU2B, TGFB2, SMARCE1,
HIRIP3, H1-4, KLHDC1, VWA1, H4C11, RAB32, CIPC, UNC5C, SHROOM1, BAALC, SEPT5-GP1BB, CACNA1B, TMEM131, ANO4, TMEM143, CTSS, EXOC8, EXPH5, SLC38A9, H2AC12, SGCB, SNX16, FKBP4, UHRF2, S100A9,
SIMC1, ARAP1, TNXB, IKZF3, EPC2, DLGAP1, MRPL23, DPY19L4, POLR3F, GLCCI1, BRI3BP, UBQLN2, TMEM179, STXBP5L, PHACTR4, MCC, RBM47, CCP110, CHMP5, CDH11, DES, RBM27, HSPA8, IER2, PLEKHA5,
RPL12, FAM43A, DAGLA, TTF1, MGAT2, SETD2, PRKD2, SLC25A5, ADRA2A, FNBP4, C3orf80, TLN2, PTK2, PRKCE, C5orf22, NUTM2A, TMEM168, FOS, CDK17, CABIN1, SCML2, RFX1, LPXN, PAX9, SLITRK4,
TTF2, CUEDC1, SRCIN1, ID4, SEC61A2, ADHFE1, RGS19, TPST1, NPDC1, PRADC1, MOCS3, SLC1A5, ALG9, TMBIM1, MAP3K7, TRIM2, ACADVL, RHOG, ZEB2, SLC16A6, TBC1D15, SLC10A7, PPP4R3B, ISY1, KITLG,
BBIP1, DGKG, SHLD2, LMTK2, PPIH, RALGAPA1, ZFYVE9, MYOM2, BRWD1, HRK, MAEA, KIF13B, RAI2, RUNX3, AGPAT3, DUSP10, PLEKHA6, SLC52A1, HOOK1, ITFG1, ZNF70, WASHC3, RANBP6, PDE4D, SEMA6A,
ENSG00000283228, SNCA, CWF19L2, ELP1, CLDN7, TMEM43, CAPRIN2, RAB34, FIP1L1, WDR89, IL13RA1, FBLN2, RAD51D, PSMD4, CHST10, CHD5, FAM193A, SMAD7, SLC5A6, LRFN2, MICOS10-NBL1, RORC, RAB6C, AP5B1, MIEF1,
CLPX, PELI1, COCH, CYRIA, ADCY1, FIG4, PIGG, PEG3, METTL5, PPP1R12A, DSTYK, ADRA1B, ADAMTS1, CACNA2D1, NUP210, TWF2, IFRD1, SRP54, ARHGAP11A-SCG5, MAGEF1, WDR43, KPNA6, CXXC5, DPYD, C11orf87,
MOXD1, ARPC5L, REPS2, SLC12A5, INS-IGF2, RALGDS, RAD51C, ATP6V0A2, CARMIL1, ERC2, CELF4, ABCF2-H2BK1, SCN3B, RPS6KA3, FAF2, OTUD7B, ARHGEF12, FANCA, PCSK2, CDK4, MMS22L, RAB5C, TFDP2, COL5A1, NEO1,
PSMD5, GBE1, KNDC1, ENSG00000244255, ABAT, EMC9, ENSG00000288684, CDC5L, WNT5A, THSD4, PRKCB, GAA, FBXW2, BZW1, TRMT6, SASH1, SYNPR, CALR, UQCC1, SLC68A1, PSMD1, THEM6, TMF1, CUBN, FNIP1,
SORBS1, EPHA4, STARD13, PDGFRB, TEAD2, TTBK2, ENSG00000285505, CDH22, ZNF865, MYBPC3, UNC13A, PPP6R3, LOC128071545, NUDCD3, RNASEH2A, NUP62CL, CCPG1, FAM3C, TRIM67, TOMM40L, CHCHD3, CCDC97, GPR176, NUDT11, FBXL17,
VRK3, MKRN1, TECRL, RIMS2, SUSD6, TDRD3, CHST11, NSF, TBC1D4, RAB6D, GAB1, PSMB3, PCDHA6, GRM5, ABCB9, PSD3, TYW5, ITPRIPL2, ADAMTS8, ARHGAP19-SLIT1, MAPRE3, BMP4, KALRN, TIAM1, SH2D2A,
ARFGAP3, CDK5RAP3, KCNH3, SCP2, GRIK4, PRDX6, SLC66A2, TLL1, FPGT-TNNI3K, BLACAT1, BBS5, ABHD3, RPS19, TMEM245, KMT2D, NAPB, ABR, FRMD6, SPOCK3, AMOTL1, ITIH5, HNRNPH2, FUCA2, SLC60A1, ATOX1,
RTN4IP1, SNX18, DOK6, GGNBP2, SCRN1, PRAF2, KPNA4, MLIP, KCNQ3, NPC2, ACER3, CLOCK, CIP2A, MCM4, TBCK, SRSF5, GFPT1, NDFIP1, UGGT1, ICAM1, SCN1A, LGMN, COPE, UBE2W, FBP1,
VPS35L, TTC39B, UBE2QL1, EXOC5, ENSG00000286231, RABEPK, ENSG00000289690, SCG5, LAPTM4B, FOXN2, NVL, SRSF7, HCRTR2, MSANTD4, PNRC2, VIPR1, ASH2L, IVD, TMEM169, WDR47, INSR, PRPF38B, GEM, IPO5, MAP4K2,
USP9X, LPIN1, AKAP8L, GUK1, YTHDC2, TRIB2, LDLRAD4, SVOP, GNB5, VEZT, POLL, GLMP, PCNT, TMEM196, MMP16, SHPRH, AC132217.2, CA12, CEP41, SLC31A2, DEGS2, ANK3, GPR146, TP53INP2, PUS7,
SIAE, VPS26B, EIF4E, CFH, SALL3, GABRG2, FN1, PITPNA, MED8, ATP8A2, SYT12, DHX32, IRF6, DNAJC1, ATP5F1D, CCDC159, ZNF830, SHISA9, PPP4R4, OTUB1, TMEM276, PODXL2, DIS3L, TTC19, RNF2,
TMCC2, PJA2, ANKRD33B, EFNA2, LEMD3, ACTN2, CCNF, SAMD4B, SP2, ENSG00000167807, PCDHGA12, INTS8, P3R3URF-PIK3R3, HES1, PTPRR, HAL, MARCHF1, MSI2, PROX1, SLC35F1, H3C2, RAPGEF5, AFF4, UST, ADGRB3,
SIN3A, SEPHS2, MCRS1, DNAJC6, NUP93, FHIP2B, GALNT3, HSPA2, ULK1, MIPEP, GPR139, ACVR1C, ENSG00000256861, PDE10A, H2AC14, BIRC3, ATF6, KCTD8, L1CAM, AKAP1, CLCN7, ABLIM1, MAT2B, PTGFRN, PFN2,
PITRM1, CCNE2, PIP5K1A, SET, EFEMP1, EXOC2, PLA2G4F, DHCR7, NEMF, SYCE1, WASHC5, FBXL12, ABHD14A, ENSG00000285897, FOXC1, CAVIN4, RRBP1, SLC6A11, HMGCS2, CAMK2G, BICC1, ARL15, ENDOD1, UCP2, HECW1,
STMN4, SMAD2, MGAT4B, CCDC134, TSLIG3B, PCCB, CRELD1, RNF13, VPS16, PTGIS, CORO2B, TAF9B, KLHL4, CRISPLD1, BTBD3, KRT18, GET1, TBC1D10A, ZNF736, GJC1, MAP3K1, MTX1, RPL29, TIMM21, C8orf82,
SLC6A17, GABRA2, POLG, ENSG00000290315, CTSO, PDZD8, WNT10B, KLHL24, GRHL1, GNAI1, PRKCI, SEH1L, SIRAL2, ENSG00000285779, NME7, TMEM267, CLMN, NLGN3, RNPEP, RNF169, NFXL1, TPI1, CRB2, LRIF1, TCEAL8,
NGRN, FEM1C, PROSER2, UFM1, TCIRG1, LONP2, POLR1B, LRPAP1, SUCLG2, GART, MARCHF5, PITPNC1, TMEM138, PAIP2, MGST3, PPP3CA, ITGB5, ST8SIA3, DIO2, DONSON, DIAPH2, USP49, ZCCHC12, RNF228, MLLT10,
NCS1, HSDL1, ATP13A2, SCPEP1, LRATD2, SFMBT1, GRIN2B, DIXDC1, RETREG2, RBM41, CREB3L4, CNOT9, CDS1, ADORA2B, KCNMB4, CDV3, SUN1, G6PD, ATP8A1, RTEL1-TNFRSF6B, PCDHGB5, ASCC3, ASTN2, PTBP2, ABHD12,
FN3KRP, HSPA4, GABBR2, PCDHGB4, SETDB2, RNF150, MPPED1, ENSG00000285238, DCAF4, CASKIN1, MED14, IGFBP7, HEATR5B, COL26A1, GTF2B, PML, COG3, TMEFF1, PHYHIPL, ENY2, ADGRE5, ZMYM3, EIPR1, MEPCE, RBM14,
SYT11, GPM6B, ENO2, ANAPC4, GABRA1, PALS2, LOXL4, CDC42BPB, H2BC7, TMX1, RHOB, DPP9, OSBPL8, RNASE1, TRPV2, VMA21, COX15, KHK, KLHL15, VPS37A, MADD, ATP6AP2, LIN7A, MTX3, NFX1,
PDE7A, CPSF6, XTBD1, HLA-DRB1, PAICS, SLC23A2, NYNRIN, C6orf132, NDST2, NT5DC1, NRIP1, CACNG4, PIGN, RFC1, CDC40, GAP43, PRKAA2, SLC35E3, RNASEH2B, GCOM1, ANGPT2, CABLES1, FREM3, ZFAT, WASHC4,
EFCAB11, TMEM130, NAT9, WDR90, PLEKHH3, TMEM121B, CEP85, CSGALNACT2, FAM171B, AGGF1, HES6, ALG12, SESTD1, RNF121, XPO6, BCL10, ACAA2, TRIM33, VHL, KIF21A, CLASP2, ANKRD54, TRMT2B, LOXL3, SEZ6,
ISYNA1, TSPAN7, WDR13, HS3ST5, SETBP1, GRM3, RSBN1, DDX19A, RUNX2, ELAVL3, KLHL18, SF3A3, CRISPLD2, ARHGAP5, DAGLB, ATMIN, GPHN, CLTCL1, PRTG, RTCA, H3C7, TMEM50A, AFF2, FAHD2A, ACSL4,
EIF4G2, OSBPL6, TPST2, RBM10, HSPA4L, TK1, SLC11A2, EIF5A2, SLK, BID, CDK16, FAM241B, MGME1, AFTPH, PRUNE2, USP20, BAG4, PLA2G12A, STAT6, PCDHGB6, RMP24, ATL1, TTC28, CEP97, GPC1,
PSPH, GALNT7, ORC5, GPATCH11, SECISBP2L, PRP4K, USO1, TLK2, VCAN, MAP1A, JPH2, GALNT13, STXBP3, KCNV1, SIPA1L3, NFKBIE, TNNT2, ACAD8, TUBA1B, ASRGL1, FBXO11, ENSG00000264324, FBXL16, RAB29, DIS3L2,
GNG12, UBE3B, DIP2A, SPOPL, LRRC58, SAMD11, CNOT11, ACVRL1, ACSL1, FAT4, NDC1, APEH, DERA, RPRD2, ENSG00000261582, ABCA1, TECPR2, C3, COG2, SORBS2, CYP7B1, FJX1, ZC3H7A, TNPO1, LTN1,
KCNC2, VWF, HSD3B7, BAK1, KLF7, MICAL2, APCDD1, PM20D2, H3C13, ADGRG6, CHST6, NCOA5, SPDEF, SLC34A2, RAB27B, REPIN1, OTUD6B, RAPGEF6, CADM3, USP13, SEMA5A, EPB41L4B, ENSG00000288683, PODXL, RNF25,
PRLR, PAWR, NEDD8, NYAP1, RBM4, YWHAE, RNF214, PTGR3, KIAA0408, CISD2, GNAQ, CLCN2, EXT2, CYTH3, METTL4, THSD1, TMEM170B, INSM1, TMC7, ETV5, RNF39, GNG4, HIPK3, NDRG3, EFNA5,
TLCD5, CCT3, LMBRD2, CEP290, PGM5, GPR161, RFT1, DHRS4, MMAB, MIER3, TPTEP2-CSNK1E, MYB, DDX19B, CTNS, HHLA2, EFTUD2, QKI, BUD23, CNTN1, SLITRK1, PCDHGA6, TRERF1, MSANTD3-TMEFF1, PPME1, SFRP1,
OXSR1, RAB9B, TAF1, OLFM3

Targets supported by HITS-CLIP, Luciferase Reporter Assay (6):
COL21A1, COL7A1, COL15A1, BCL2, LOX, AKT2

Targets supported by HITS-CLIP, Luciferase Reporter Assay, Microarrays (3):
- DNMT3B (DNA methyltransferase 3 beta)
- LAMC2 (laminin subunit gamma 2)
- TFAP2C (transcription factor AP-2 gamma)

Targets supported by HITS-CLIP, Luciferase Reporter Assay, Microarrays, PAR-CLIP (5):
COL4A2, FBN1, LAMC1, SPARC, TDG

Targets supported by HITS-CLIP, Luciferase Reporter Assay, Microarrays, PAR-CLIP, Western Blot, qPCR (1):
CDK6

Targets supported by HITS-CLIP, Luciferase Reporter Assay, Microarrays, qCLASH (1):
ITGA6

Targets supported by HITS-CLIP, Luciferase Reporter Assay, PAR-CLIP (11):
- TET2 (tet methylcytosine dioxygenase 2)
- COL3A1 (collagen type III alpha 1 chain)
- DNMT3A (DNA methyltransferase 3 alpha)
- SRSF10 (serine and arginine rich splicing factor 10)
- CTNND1 (catenin delta 1)
- COL4A1 (collagen type IV alpha 1 chain)
- COL1A2 (collagen type I alpha 2 chain)
- CD276 (CD276 molecule)
- COL5A2 (collagen type V alpha 2 chain)
- MMP24 (matrix metallopeptidase 24)
- TET1 (tet methylcytosine dioxygenase 1)

Targets supported by HITS-CLIP, Luciferase Reporter Assay, PAR-CLIP, Western Blot (1):
- CDC42 (cell division cycle 42)

Targets supported by HITS-CLIP, Luciferase Reporter Assay, PAR-CLIP, Western Blot, qPCR (1):
- BACE1 (beta-secretase 1)

Targets supported by HITS-CLIP, Luciferase Reporter Assay, PAR-CLIP, qPCR (1):
TNFAIP3

Targets supported by HITS-CLIP, Luciferase Reporter Assay, Western Blot (2):
MMP2, PPP1R13B

Targets supported by HITS-CLIP, Microarrays (124):
ACTR10, AP5S1, ARLN, ARMC9, ASCC1, ATG9A, C5orf15, CAB39L, CARD10, CARD19, CASP9, CAV1, CCAR2, CCDC126, CDC37L1, CDH1, CDKL5, CEACAM6, CELF2, CEMIP, CENPK, CHAF1A, COL4A4, COL5A3, COP1,
CTNNAL1, CXADR, CYP1A1, CYP1B1, DAAM1, DDX49, DIP2C, DSCC1, DYM, DYRK2, EI24, EIF2B1, EML4, ENPP2, ETFDH, FAM234A, FBXO3, FLVCR1, FRAT2, FZD10, GARRE1, GGCT, GNA13, GPT2, H3C1,
HOXC13, HP1BP3, IFT172, IGSF3, IL24, KATNAL1, KBTBD8, KIAA0513, KIF26A, KLF12, KRT1, LIMA1, LRFN4, MACROH2A1, MCU, MLLT11, MMD, MMP15, N4BP2, NANOS1, NHSL3, NMI, NNMT, OBSL1, PCSK9,
PIM1, PLPP6, POGLUT2, POMK, PPIC, PPIP5K2, PPP1R14C, PPP4R1, PRMT6, PSEN2, PTGS2, PTPN12, PTX3, PUDP, RAD51, RAP2A, RBM8A, RGS4, RIT1, SCHIP1, SEMA3C, SIDT2, SKP2, SLC18B1, SLC25A22,
SLC25A4, SLC2A3, SLC37A1, SNX4, SPDL1, SPTBN1, SPTY2D1, SRPK2, STK40, SUCLA2, TAF11, TCEAL4, TIMM8B, TMEM141, TMEM254, UPP1, VAMP7, VCPKMT, WDR18, XK, XXYLT1, ZMYND19, ZNF469, ZWILCH

Targets supported by HITS-CLIP, Microarrays, PAR-CLIP (142):
F11R ADSS2 MAZ UACA SLC16A14 SLC19A2 HMGN3 TBC1D7 SCAP SPINT1 ATP2B1 MRFAP1 ZBTB5 NCOA3 GPCPD1 TMTC3 MAFG S100A16 BTBD10 RPA1 NLRX1 ISOC1 XPO5 DENND6A OSTC
BIRC2 ZDHHC12 MEST PHF10 PSMD7 CCDC138 BLMH E2F7 SLC4A7 EIF3J DOT1L IFI30 VIPAS39 MAP4K4 H3C10 REV3L NUP160 KLHDC10 MANEAL PSMC2 LZIC CTNNBIP1 POLDIP3 YWHAG NIBAN2
PAG1 FBXW9 HERC1 ZNF512B SERP1 SLC25A13 SEC23A KIF20A HDIP1 ATXN7L3B NFATC3 B3GALT6 AMER1 TUBD1 CHIC2 LANCL1 SLC35B2 PSME4 CASP3 CRYBG1 PMP22 MAFB HBEGF UCK2 PSMA4
MARVELD2 TIMM44 PPM1D USP37 SLC16A1 TNFRSF1A CAVIN1 SOWAHC SMS EMP3 ARFRP1 MAPK6 HAT1 SQLE FAM168B ARL6IP1 RMND5A SIAH2 RBM12 TRAF4 FERRY3 ARL4C AGPAT4 CDC7 IPO13
POLE3 DSC2 CTDSPL TMOD3 TBCCD1 TNFAIP1 FUT8 SH3GL1 PIGS CDC25B TXNDC15 SIKE1 CCNYL1 CASP7 KREMEN2 RNASEL EDEM3 ADNP2 MARCKSL1 ARPC2 DLD SLC20A2 EIF4E2 EPB41L1 POLR3D
DGKD PDHX CHSY1 DKK1 SIAH1 DNAJB9 TPK1 LOXL2 TMEM183A GTF3C4 ANKRD13A WDFY1 FSCN1 NPHP4 ANKRD13C SLC19A1 MYBL2

Targets supported by HITS-CLIP, Microarrays, PAR-CLIP, qCLASH (23):
- ZNF282 (zinc finger protein 282)
- RPS24 (ribosomal protein S24)
- ENTPD7 (ectonucleoside triphosphate diphosphohydrolase 7)
- DCAF12 (DDB1 and CUL4 associated factor 12)
- NIPSNAP3A (nipsnap homolog 3A)
- CBX6 (chromobox 6)
- TET3 (tet methylcytosine dioxygenase 3)
- YBX3 (Y-box binding protein 3)
- AIMP2 (aminoacyl tRNA synthetase complex interacting multifunctional protein 2)
- SH3BP5L (SH3 binding domain protein 5 like)
- KCTD5 (potassium channel tetramerization domain containing 5)
- COMMD2 (COMM domain containing 2)
- TOP2A (DNA topoisomerase II alpha)
- ANXA5 (annexin A5)
- KCMF1 (potassium channel modulatory factor 1)
- P3H1 (prolyl 3-hydroxylase 1)
- ZRANB1 (zinc finger RANBP2-type containing 1)
- PALM2AKAP2 (PALM2 and AKAP2 fusion)
- KDM5B (lysine demethylase 5B)
- TTYH3 (tweety family member 3)
- RCC2 (regulator of chromosome condensation 2)
- DDX21 (DExD-box helicase 21)
- SGK1 (serum/glucocorticoid regulated kinase 1)

Targets supported by HITS-CLIP, Microarrays, qCLASH (7):
ARPC5, DEPDC1B, GCSH, KCTD3, MAK16, PTPRK, TIMCC

Targets supported by HITS-CLIP, PAR-CLIP (1526):
AARS1, ABCA2, ABCA3, ABCB1, ABCB6, ABCC1, ABCD3, ABCE1, ABHD13, ABHD14A-ACY1, ABHD2, ABHD5, ABL2, ACACA, ACAT2, ACHE, ACLY, ACO2, ACOT7, ACTG1, ACTN4, ACVR2A, ACVR2B, ADAM10, ADAMTS15,
ADAMTS16, ADAR, ADCY6, ADCY9, ADGRB2, ADGRG1, ADGRL1, ADIPOR2, ADO, ADSL, AFG3L2, AGAP1, AGO1, AGO2, AGO4, AGPAT5, AGRN, AHDC1, AHNAK2, AIMP1, AJM1, AKAP11, AKAP5, AKIRIN1, AKT3,
ALAS1, ALDH16A1, ALDH3B1, ALG1, ALS2, ALYREF, AMBRA1, AMD1, AMFR, ANAPC2, ANKH, ANKHD1-EIF4EBP3, ANKRD11, ANKRD12, ANKRD17, ANKRD27, ANKRD28, ANKRD40, ANKRD46, ANKRD52, ANKZF1, ANLN, ANP32E, ANTXR1, AP1S1,
AP3M2, AP4E1, APAF1, APC, APH1A, APLP2, APOOL, ARAP3, ARCN1, ARF1, ARFGEF3, ARHGEF11, ARHGEF17, ARHGEF7, ARID1A, ARK2N, ARNT, ARPP19, ARRB1, ARRDC3, ARRDC4, ARSB, ASB8, ASPM, ASXL2,
ATAD1, ATF7IP, ATG12, ATL3, ATP10A, ATP10D, ATP11B, ATP11C, ATP13A1, ATP2A2, ATP2B4, ATP5MC1, ATP6AP1, ATP6V0B, ATP6V1F, ATP8B3, ATRN, ATXN1, ATXN1L, ATXN2L, ATXN7L3, BABAM2, BAG6, BAHD1, BAZ1A,
BAZ1B, BAZ2A, BBC3, BBX, BCAR1, BCAT2, BCL2L11, BCL9L, BCS1L, BIN1, BIRC6, BKGD, BLTP2, BMAL2, BMF, BMP2K, BORA, BPNT2, BRAP, BRD3, BRD4, BRWD3, BSG, BTG1, BTRC,
BUB1B, C11orf24, C1orf50, C1orf74, C5orf24, CACNA1I, CACNA2D2, CACNA2D3, CACNB1, CAD, CALU, CAMSAP2, CAND1, CAPN7, CAPRIN1, CARNMT1, CASC3, CAST, CBLL1, CBX1, CBX3, CBX5, CCDC117, CCDC25, CCDC47,
CCNB1, CCNB2, CCND1, CCNT1, CCT2, CCT7, CCT8, CD59, CD81, CDC27, CDC37, CDC42SE1, CDC6, CDCA4, CDK12, CDK19, CDK2, CDK9, CEBPB, CELF1, CELSR2, CELSR3, CEMIP2, CEP170B, CEP350,
CEP68, CEPT1, CHD1, CHD3, CHD4, CHD8, CHD9, CHN1, CHTF8, CIC, CIT, CKB, CLCN3, CLCN5, CLIP2, CLK2, CLN8, CLUH, CMIP, CMTM4, CNIH1, CNOT1, CNOT12, CNOT6, CNOT8,
CNP, CNTNAP1, COA7, COL19A1, COL25A1, COL2A1, COL4A5, COL6A1, COL6A3, COLEC12, COMMD5, COTL1, COX5B, CPEB2, CPEB3, CPEB4, CPNE3, CPS1, CPSF1, CPSF2, CPSF7, CRBN, CREB1, CREBBP, CREM,
CRIM1, CRKL, CRTAP, CSDE1, CSNK1E, CSNK1G1, CSNK2A1, CSPG4, CSRNP2, CTDNEP1, CTDSP1, CTDSP2, CTDSPL2, CTNNB1, CTPS1, CTSD, CUL4B, CUL5, CYB561, CYCS, CYFIP2, CYP2U1, DAB2IP, DARS1, DBT,
DCAF1, DCAKD, DCP1A, DCTN1, DCTN5, DCUN1D4, DDA1, DDAH1, DDAH2, DDB1, DDHD1, DDHD2, DDI2, DDR1, DDX1, DDX24, DDX28, DDX3X, DDX5, DDX56, DDX6, DEDD, DENND1B, DENND4A, DENR,
DESI2, DHCR24, DHDDS, DHRS7B, DHX16, DHX30, DHX38, DHX9, DICER1, DIDO1, DIMT1, DIP2B, DISP2, DLG5, DNAAF5, DNAJA1, DNAJB11, DNAJB14, DNAL1, DNMBP, DNMT1, DOCK1, DOK4, DPH2, DPM1,
DPP8, DRG1, DTL, DUSP14, DUSP5, DYNC1H1, DYNC1LI2, DYNLL2, DYRK1A, EAF1, ECE1, ECEL1, ECSIT, EDARADD, EDC4, EDF1, EDRF1, EEF1A2, EEF1G, EGFR, EHBP1L1, EHD1, EHD2, EHMT2, EIF2B4,
EIF2S1, EIF2S2, EIF3L, EIF4G1, EIF5, EIF5A, EIF6, ELAVL1, ELF1, ELF2, ELK1, ELK3, ELL, ELL2, EMG1, EML3, EML6, ENAH, ENC1, ENO1, ENOX1, ENSG00000173366, ENSG00000254692, ENSG00000263020, ENSG00000282988,
ENSG00000286235, ENTREP3, EP300, EPAS1, EPB41L2, EPM2AIP1, EPPK1, EPS15L1, ERAP1, ERBB2, ERBB4, ERBIN, ERCC4, ERCC6, EREG, ERF, ERGIC3, ERP44, ESD, ESRRA, ESYT1, EXOC4, EXOSC10, EXOSC2, FADS1,
FAM120A, FAM135A, FAM13B, FAM171A2, FAM20C, FAM241A, FAM32A, FAM3A, FAM91A1, FANCF, FAR1, FASN, FAT1, FBRS, FBRSL1, FBXL19, FBXL5, FBXO32, FBXW7, FCHO1, FDFT1, FER, FERMT2, FGFR2, FHDC1,
FIBP, FKBP1A, FLAD1, FLNB, FLNC, FLRT1, FMNL1, FMNL3, FNBP1, FNDC3B, FOXA1, FOXJ2, FOXK2, FREM2, FRMD8, FRYL, FSAF1, FXYD5, FZD5, G3BP2, GABARAPL1, GABPB1, GAD1, GALNT10, GAN,
GANAB, GAPVD1, GAREM1, GAS2L3, GCN1, GDF11, GDF15, GDI1, GEMIN4, GFRA1, GGA1, GGPS1, GID4, GID8, GINS1, GIT2, GJA1, GLYR1, GNAI3, GNB1, GNB4, GNL2, GNL3, GNS, GOLGA1,
GOLGA3, GOLGA4, GOT2, GP1BB, GPAA1, GPATCH2, GPATCH2L, GPI, GPKOW, GPR137, GPR63, GPRIN3, GRAMD1A, GRAMD1B, GRB2, GRK2, GRM2, GRPEL2, GSK3A, GSK3B, GSR, GTF3C1, GTPBP3, GXYLT1, H1-10,
H1-5, H4C8, HACE1, HAPLN1, HAPLN3, HAPSTR1, HBP1, HCFC1, HDAC5, HDAC7, HEATR1, HECTD1, HECTD4, HELZ, HERC2, HGF, HGSNAT, HIF1A, HIF1AN, HINT3, HIPK1, HIPK2, HIRA, HIVEP3, HLA-C,
HMBOX1, HMGB1, HMGCS1, HMGN2, HNRNPA2B1, HNRNPF, HOXC11, HRH1, HROB, HS2ST1, HS3ST3B1, HSP90AA1, HSP90B1, HSPA14, HSPA1A, HSPA1B, HSPA9, HSPD1, HSPG2, HSPH1, HTATSF1, HTR2A, HTR6, HUWE1, HYCC2,
HYOU1, IARS1, IARS2, ID1, IFFO2, IFITM1, IFT22, IGF1R, IGHMBP2, IL6R, ILKAP, IMP4, IMPDH1, ING3, INPP5K, INPPL1, INTS1, INTS15, INTS2, IP6K1, IPCEF1, IPO9, IPPK, IQCJ-SCHIP1, IQSEC1,
IRF2BP1, IRGQ, IRS1, IRS2, ISCA1, ISG20L2, ITGA5, ITGB4, ITPR3, ITSN2, JAGN1, JAK1, JARID2, JDP2, JMY, JOSD1, JUP, KANSL1, KAT6A, KAT6B, KBTBD11, KBTBD2, KBTBD4, KBTBD6, KBTBD7,
KCNC3, KCTD10, KCTD20, KDELR1, KDM2A, KDM2B, KDM5C, KIAA1549, KIAA1671, KIF1B, KIF22, KIF3B, KIF5A, KIRREL1, KLF2, KLF6, KLHDC3, KLHL36, KLHL8, KLHL9, KMT2A, KMT2B, KMT2E, KMT5B, KPNA3,
KPNB1, KREMEN1, KRT7, LAMA5, LAMB2, LAMB3, LAMP1, LARP1, LARP4B, LARS1, LASP1, LCLAT1, LCOR, LDAF1, LDHA, LDLRAP1, LENG8, LETM1, LGALS3, LGALS8, LHFPL2, LIG3, LIN54, LIPA, LLGL2,
LMAN2L, LMNA, LOC128125816, LOC128125822, LPGAT1, LRIG3, LRP1, LRP5, LRP6, LRP8, LRRC41, LRRC42, LRRC47, LRRC8A, LSM14A, LSR, LTA4H, LTBP1, LUC7L3, LY75, LYSMD2, M6PR, MAB21L1, MACF1, MAGT1,
MAML1, MAN1A2, MAN2A2, MAP1B, MAP1S, MAP2K3, MAP2K6, MAP4K3, MAP7, MAPK1IP1L, MAPRE2, MARCHF8, MARCKS, MARK2, MARK3, MARS1, MAST2, MAT2A, MATCAP1, MAVS, MB21D2, MBD4, MBD6, MBLAC2, MBNL1,
MBNL2, MBTPS1, MCM3, MCM3AP, MCM5, MCM7, MCMBP, MCOLN1, MDH1, MED13, MED13L, MED18, MED23, MEF2A, MELK, MEN1, METAP2, MFF, MFSD11, MGA, MGAT1, MGAT4C, MGAT5B, MGLL, MICAL3,
MICALL1, MICB, MIDEAS, MINK1, MKNK1, MLF2, MLXIP, MMS19, MOSPD2, MPDU1, MPDZ, MPPE1, MPRIP, MPZL3, MROH1, MRPL27, MRTFB, MSH6, MTA2, MTA3, MTCL2, MTMR12, MTMR4, MTRFR, MTSS2,
MYADM, MYCBP2, MYCN, MYH7B, MYH9, MYL6, MYO18A, MYO19, NAA35, NADK2, NANP, NAP1L1, NAP1L4, NAP1L5, NARF, NAV1, NAV2, NCAPG, NCDN, NCK2, NCKAP5L, NCKIPSD, NCOA4, NCOA6, NCOR2,
NDC80, NDST1, NDUFA12, NDUFS1, NDUFS4, NDUFV1, NEB, NECTIN2, NEDD9, NEK9, NEU1, NFAT5, NFIA, NFIC, NFIX, NFKB1, NFS1, NFYA, NFYC, NID1, NIPA1, NIPAL2, NIPBL, NISCH, NKRF,
NLK, NNT, NOL4L, NOMO1, NOMO2, NONO, NOP10, NOP2, NOP56, NOP58, NOTCH1, NPTN, NR1D1, NR3C1, NR4A1, NRARP, NRBP1, NSD1, NSD2, NUAK1, NUAK2, NUCKS1, NUFIP2, NUMA1, NUP153,
NUP37, OAZ2, OGDH, ORMDL1, OSBP, OSBPL1A, OTUD5, OTULIN, OXR1, PABPN1, PADI2, PAFAH1B1, PAK4, PALM, PAM, PAN2, PANK1, PAPOLA, PAPOLG, PARM1, PARP4, PATZ1, PBK, PBRM1, PCDH1,
PCDH18, PCDH9, PCGF3, PCK2, PCNA, PCNX3, PCNX4, PCOLCE, PDCD11, PDGFB, PDIA5, PDIA6, PDIK1L, PDSS2, PDXK, PEA15, PEAK1, PEBP1, PEDS1, PEG10, PER3, PFKFB3, PFKL, PFKP, PGAP1,
PGD, PGK1, PHF13, PHF14, PHF19, PHF2, PHF5A, PHF6, PHKA2, PHLDB2, PHLDB3, PHRF1, PHYHIP, PIAS4, PIBF1, PIEZO1, PIGB, PIGO, PIGV, PIK3C3, PIK3R3, PIK3R4, PIM2, PIM3, PITPNM1

microRNA: hsa-miR-29c-3p
